Organism: Sus scrofa
Source: Gene Ontology annotations
Aspect: biological process
Evidence codes: IEA electronic annotation; ISS sequence or structural similarity

Genes annotated directly (2):
- INHBA (inhibin subunit beta A): involved in, ISS; IEA
- SUMO1 (small ubiquitin like modifier 1): involved in, ISS

Genes annotated directly: involved in, IEA (13):
A0A8W4FHE4 CHD7 EPHB2 EPHB3 FOXE1 FOXF2 GABRB3 INTU LOXL3 MSC OSR1 PKDCC TCF21

Further genes annotated to more specific terms (10):
LRRC32 SMAD2 SMAD4 SOX11 TGFB3 WNT11 WNT3A WNT5A WNT7A WNT8A

GO term: roof of mouth development
The biological process whose specific outcome is the progression of the roof of the mouth from an initial condition to its mature state. This process begins with the formation of the structure and ends with the mature structure. The roof of the mouth is the partition that separates the nasal and oral cavities.
Identifier: GO:0060021
Synonyms: palatum development
Parent terms: is a animal gross anatomical part developmental process
Child terms with annotated genes: secondary palate development (12)
